# Lymphoid_cell_line

Organism: Homo sapiens
Source: Enrichr library Jensen TISSUES
Set type: genes or proteins expressed in a tissue or cell type
Resource: http://tissues.jensenlab.org/

Genes (10):
- FAS (Fas cell surface death receptor)
- MMP11 (matrix metallopeptidase 11)
- MYC (MYC proto-oncogene, bHLH transcription factor)
- IL2 (interleukin 2)
- TARS1 (threonyl-tRNA synthetase 1)
- TEC (tec protein tyrosine kinase)
- ERVW-1 (endogenous retrovirus group W member 1, envelope)
- CD4 (CD4 molecule)
- IL3 (interleukin 3)
- CD40LG (CD40 ligand)
